Organism: Homo sapiens
Source: miEAA, GO Annotations indirect mature

microRNAs (25):
- hsa-miR-101-3p
- hsa-miR-106b-5p
- hsa-miR-1277-5p
- hsa-miR-155-5p
- hsa-miR-16-5p
- hsa-miR-17-5p
- hsa-miR-186-5p
- hsa-miR-192-5p
- hsa-miR-1976
- hsa-miR-20a-5p
- hsa-miR-20b-5p
- hsa-miR-2116-5p
- hsa-miR-215-5p
- hsa-miR-22-5p
- hsa-miR-3133
- hsa-miR-32-5p
- hsa-miR-4255
- hsa-miR-4523
- hsa-miR-4677-5p
- hsa-miR-519d-3p
- hsa-miR-615-3p
- hsa-miR-6513-3p
- hsa-miR-92a-3p
- hsa-miR-92b-3p
- hsa-miR-93-5p

microRNA set: negative regulation of integrin activation (GO:0033624)
